# Pseudoepiphyses of the 3rd finger

Organism: Homo sapiens
Source: Human Phenotype Ontology gene annotations

A secondary ossification center in the third finger that is distinct from the normal epiphysis that does not contribute to the longitudinal growth of a tubular bone.

Genes with this phenotype in their diseases (1):
- GDF5 (growth differentiation factor 5): brachydactyly type C (OMIM:113100, very frequent)

Identifier: HP:0009417
Synonyms: Pseudoepiphyses of middle finger phalanges
Parent terms: is a Abnormality of the epiphyses of the 3rd finger; is a Pseudoepiphyses of the phalanges of the hand
